# GOBP_DENDRITIC_CELL_APOPTOTIC_PROCESS

Organism: Mus musculus
Source: MSigDB 2026.2.Mm, GO biological process

dendritic cell apoptotic process

Members (9):
- Axl (AXL receptor tyrosine kinase)
- Ccl19 (C-C motif chemokine ligand 19)
- Ccl21a (C-C motif chemokine ligand 21 (serine))
- Ccl21b (C-C motif chemokine ligand 21B (leucine))
- Cxcl12 (C-X-C motif chemokine ligand 12)
- Gas6 (growth arrest specific 6)
- Jak3 (Janus kinase 3)
- Lyn (Lyn proto-oncogene, Src family tyrosine kinase)
- Rapgef2 (Rap guanine nucleotide exchange factor (GEF) 2)

Exact source: GO:0097048
